Organism: Homo sapiens
Source: Enrichr library Enrichr Users Contributed Lists 2020
Set type: gene lists contributed by users
Resource: https://maayanlab.cloud/Enrichr

Genes (184):
ADAM18 ADGRB2 ADORA2A AKAP14 ALDH8A1 ANKRD34B ANKS1A AQP1 ARSI BAMBI BEND5 CA3 CAMK2A CASR CCDC183 CCDC74A CCDC74B CD22 CD33 CDH10 CDHR5 CDK3 CDKN2C CDRT4 CHRM3
CIMAP1B CNTN1 CNTN5 COL16A1 COL17A1 COL1A1 COL6A3 CP CTHRC1 CUX2 CYP2J2 CYP2R1 CYP4A11 CYP4A22 DCHS2 DIRAS2 DLK1 DLK2 DLX2 DPPA3 DRP2 ECE1 EDNRA EFNB1 ELMOD1
EPHA3 EPHB2 ERBB4 EYA1 FGD5 FGF11 FHOD3 FLT1 FOS FSBP GAD1 GARNL3 GFRA1 GNAO1 GNG2 GPC6 GRIA4 GUCA1A GUCA1ANB-GUCA1A HAND2 HAS2 HCN4 HS6ST3 HTRA1 IGFBP5
IGLON5 INHBA IRF4 ISL1 ITGB6 JAK3 KAZALD1 KCNH8 KCNMA1 KCTD16 KHDRBS2 KIF26B KLK7 KLK8 KLRC4-KLRK1 KLRK1 LAMA3 LMNTD2 LOXL2 LRRC3 LY6K MCHR1 MDGA1 MEGF6 MMP28
MUC16 MUC4 MYCT1 MYO15B NCALD NDRG1 NKX2-3 NNAT NOL4 NTRK2 ODAM OPRK1 P4HA1 PAQR8 PCDH8 PCDH9 PCDHA3 PCDHGB2 PDLIM4 PHACTR1 PIEZO2 PKDCC PLXDC1 PNCK PROX1
PRR15 PTGIS RAB37 RARG RCN3 RGS4 RNF223 RYR2 SEMA5B SFN SFRP2 SIGLEC6 SLC1A6 SLC2A14 SLC2A3 SLC30A10 SLIT3 SLITRK6 SLN SMARCA1 SMPX SOWAHA SPAG4 ST8SIA6 STXBP6
SYNE3 TFAP2B TGFBI THBD TMEM132B TMEM141 TMEM178B TNFRSF19 TNFSF10 TNNT1 TRIL TRPM2 TSHZ1 TUNAR TYMP UGT2B10 UGT2B11 UGT2B15 UGT2B17 UGT2B28 UGT2B4 UGT2B7 VIPR2 VIT VSIG10L
WIPF3 XKR7 ZC3H6 ZIC4 ZNF25 ZNF557 ZNF558 ZNF670 ZNF709

Gene set: 200 upregulated genes in trophoblast (GSE73017)
Study: GSE73017
